Hemifacial hypoplasia
Homo sapiens, Human Phenotype Ontology gene annotations

Unilateral underdevelopment of the facial tissues, including muscles and bones.

Identifier: HP:0011332
Synonyms: Decrease in size of half of face; Decrease in size of one side of the face; Decreased size of half of the face; Decreased size of one side of the face; Shrinking of half of face; Shrinking of one side of the face
Parent terms: is a Facial asymmetry

Genes with this phenotype in their diseases (5):
- CACHD1 (cache domain containing 1): Davis-Wells syndrome (OMIM:621566, 1/1)
- PUF60 (poly(U) binding splicing factor 60): 8q24.3 microdeletion syndrome (ORPHA:508488, occasional)
- RHOA (ras homolog family member A): ectodermal dysplasia with facial dysmorphism and acral, ocular, and brain anomalies (OMIM:618727, 4/7)
- SF3B2 (splicing factor 3b subunit 2): craniofacial microsomia 1 (OMIM:164210)
- SIX5 (SIX homeobox 5): branchiootorenal syndrome 2 (OMIM:610896, 1/4)
